Organism: Danio rerio
Source: Alliance of Genome Resources disease annotations
Evidence codes: IEA electronic annotation

Associated genes (1):
- gdap2 (ganglioside induced differentiation associated protein 2): implicated via orthology, IEA based on GDAP2 (Hsa), Gdap2 (Dme)

Disease: autosomal recessive spinocerebellar ataxia 27
An autosomal recessive cerebellar ataxia characterized by adult onset of progressive gait difficulties and other cerebellar signs that has material basis in homozygous or compound heterozygous mutation in the GDAP2 gene on chromosome 1p12.
Identifier: DOID:0111616
Synonyms: SCAR27
Parent terms: is a autosomal recessive cerebellar ataxia
